Gene set: Partial atrioventricular septal defect ORPHA:1330
Species: Homo sapiens
Database: Enrichr library Orphanet Augmented 2021
Set type: genes associated with a disease
Resource: http://www.orphadata.org/

Genes (103):
TMEM54, LIFR, FKBP9, CASKIN2, MPDZ, ERRFI1, CCN2, DOCK6, GATA4, WFS1, CD276, S100A16, PTPN21, SMAD6, KDELR2, PTPRF, SHB, TEAD3, GNG12, PACSIN3, CCN1, ADCY6, PLS3, GATA6, EPB41L1,
MTARC2, P4HA2, GPC1, NHERF2, RND3, CARD10, RBFOX2, YAP1, LURAP1L, KRT18, MAGI1, RHBDF1, GNA11, LRP5, BCAM, SH3BP4, MMP15, CCND1, LAMB1, SIX5, DAG1, TJP1, PPIC, PARVA, SYDE1,
LAMB2, CHPF, TSPAN9, PKDCC, FERMT2, TBX3, TBX2, NTN4, SMARCA1, MYO1C, SLC44A3, LRIG3, AMOTL2, BCAR1, CDR2L, DDAH1, NCKAP1, SH3D19, CAP2, SNX7, RTKN, TEAD2, WWTR1, PTPRU, MOCS1,
NR2F1, MYO1B, EPHA2, TSPAN6, CDC42EP1, CTTN, TEAD4, EGFR, HSPG2, PCGF2, BMP4, TSPAN12, LAMA5, OBSL1, NR2F6, VWA1, CRELD1, FZD4, NR2F2, COL4A2, LAMC1, FKBP10, BAMBI, TEAD1, CEP170B,
RAI14, DAB2IP, MID1
